# NONHSAG044316

Organism: Homo sapiens
Source: miEAA, NPInter mature

microRNAs (5):
- hsa-miR-543
- hsa-miR-532-3p
- hsa-miR-9-5p
- hsa-miR-187-3p
- hsa-miR-6835-3p
